microRNA set: podosome assembly (GO:0071800)
Species: Homo sapiens
Database: miEAA, GO Annotations indirect mature

microRNAs (25):
- hsa-let-7b-5p
- hsa-miR-1-3p
- hsa-miR-124-3p
- hsa-miR-193b-3p
- hsa-miR-1972
- hsa-miR-218-5p
- hsa-miR-222-3p
- hsa-miR-26b-5p
- hsa-miR-3187-3p
- hsa-miR-335-5p
- hsa-miR-3613-3p
- hsa-miR-371a-5p
- hsa-miR-371b-5p
- hsa-miR-372-5p
- hsa-miR-373-5p
- hsa-miR-4455
- hsa-miR-4645-5p
- hsa-miR-4673
- hsa-miR-4691-5p
- hsa-miR-616-5p
- hsa-miR-6749-3p
- hsa-miR-6758-5p
- hsa-miR-6792-3p
- hsa-miR-6856-5p
- hsa-miR-7-5p
